Organism: Mus musculus
Source: MSigDB 2026.2.Mm, GO biological process

Members (106):
Lyar, Adgrf4, Anxa2, Tmod3, Rhag, Hemgn, Hbb-bs, Jmjd6, Dmtn, Thpo, Csf1r, Kit, Zfp385a, Foxp1, Fam20c, Gp9, Ptpn11, Pip4k2a, Cited2, Cebpb, Wasf2, Hba-a1, Rabgap1l, Meis1, L3mbtl3,
Bap1, Itgam, Hbb-bh1, Plek2, Lrrk1, Mpig6b, Siglec15, Klf2, Abcb10, Tjp2, Trim58, Hbq1a, Gp1ba, Nrros, Atp6ap1, Ptpn6, Bloodlinc, Tspan2, Nckap1l, Fbn1, Heatr3, Bpgm, Tnfsf11, Slc25a40, Smim1,
Zfpm1, Srf, Tal1, Rhd, Pla2g10, Ltf, Cldn18, Adgrf5, Gp5, Nbeal2, Sh2b3, App, Med1, Tyrobp, Ep300, Rac1, Gp1bb, Maea, Diaph3, Zbtb7a, Slc4a1, Hba-x, Gpr68, Sox6, Gata1,
Arid4a, Pabpc4, Ank1, P2rx5, Pafah1b1, Klf1, Notch2, G6pd2, Evi2b, Hbb-y, Car2, Gm15915, Fli1, Rac2, Hdac6, Ercc2, Nemp1, G6pdx, Bcl6, Rps6, Vps33b, Myb, Ninj1, Fbxw7, Flna,
Slc9b2, Src, Hbq1b, Slc11a2, Abi1, Tlr2

Gene list: GOBP_MYELOID_CELL_DEVELOPMENT
myeloid cell development
Exact source: GO:0061515
